Organism: Homo sapiens
Source: Enrichr
Each entry lists genes read from a pathway figure of a published paper.

PMC4508827 F5: MYD88, WNT11, SP1, TRAF6, FADD, CACTIN, LDLR
PMC4098112 F1: SMAD3, SMAD2, SMAD4, IRS1, IGF1
PMC545795 F3: ACD, GAD1, PGK1, PIR, ENO2, CIT, PGM2
PMC4099309 F3: EEF2K, JUND, EBP, TNF, EEF2, ELK1
PMC4099360 F1: MYD88, TRAF6, IRF3, LBP, TIRAP, CD14, TLR4
PMC5716183 F1: AHCY, BHMT, MAT2B, GADD45B, MAT2A, MTHFR, MTR
PMC4981158 F1: HDAC6, HDAC3, HDAC1, CRBN, HDAC2
PMC7715027 F2: CXCL12, DPT, IDH2, BCL2, TNF, CXCL14
PMC4100138 F2: DAPK1, PTEN, ULK2, ULK1, MTOR
PMC4100437 F1: CDK6, XIAP, CDK4, FAS, BAX, MDM2
PMC4102070 F2: LYN, BTK, BLNK, PLCG2, GRB2, RASGRP3, MALT1
PMC4102070 F4: LYN, LCK, BTK, BLNK, PLCG2
PMC4102378 F2: SRC, GSK3B, ILK, CDH1, MYC
PMC4102648 F2: MC1R, TYRP1, PDE4D, MITF, TYR
PMC3175442 F4: GSK3B, CAT, LIMK1, ILK, LIMK2, MAPK1, HRAS, GRB2
PMC6901795 F7: MAVS, TBK1, TRAF6, IRF3, TRIM25, TRAF3
PMC2819352 F6: PC, GPAT2, GPAT4, GPAT3, LPA
PMC5903427 F1: PNP, ASL, PNP2, ADA, APRT
PMC4106090 F1: GALT, MNT, GANAB, MOGS, MANEA
PMC4106164 F1: CD4, CCL22, IFNGR1, PIK3CA, IFNGR2, PTEN, CTLA4, CCR4
PMC4106326 F15: RASGRP1, PDPK1, ILK, MTOR, MDM2
PMC4107230 F6: GSK3B, APC, CDH2, CDH1, CDK2, FGF10, TIMP1, MTOR
PMC4107319 F8: SMAD3, SMAD2, SMAD4, TLR4, FOXO1
PMC4107458 F1: MPO, MMP9, S100A9, TLR4, S100A8
PMC7523373 F1: LYN, BCR, TH, SYK, MAK, BTK, BLNK, MALT1
PMC4107945 F1: MAVS, USP21, TBK1, IRF3, TRIM25
PMC4110034 F1: RIPK3, BAX, CASP3, MLKL, RIPK1
PMC5915419 F1: LEF1, GSK3B, DCT, MITF, TYR
PMC2788159 F1: RHEB, TSC2, TSC1, PDK1, MTOR
PMC3079374 F1: PTEN, BRAF, ARAF, RICTOR, MTOR
PMC4110518 F1: RET, PAX8, TP53, MMUT, BRAF
PMC4111749 F2: RAD51C, DBF4, POLN, FANCD2, RAD18, CDC7
PMC4111995 F2: LATS2, LATS1, TAFAZZIN, MST1, AMOT, SAV1
PMC4112529 F1: COQ5, COQ3, COQ2, TH, PHB1, COQ7, COQ6
PMC4112623 F2: LATS1, SHH, MST1, NF2, MTOR, SAV1
PMC4113246 F3: SHOX2, HCN4, PITX2, TBX5, NKX2-5, TBX3
PMC2194118 F6: LYN, BCR, SYK, CD19, BTK, BLNK, PLCG2, PDK1
PMC4114106 F2: TRADD, CASP3, FADD, TAB3, TAB2
PMC4114321 F3: PCNA, RAD51, CLN3, ATM, BRCA2, ATR, ATRIP
PMC4114922 F5: TRIO, CDH1, RAC1, CDH15, VCAM1, ETS2, ICAM1, TBX3

Collection: PFOCR Pathways 2023
